# resistance to chemicals: decreased (anisomycin)

Organism: Candida albicans SC5314
Source: Candida Genome Database phenotype annotations

Genes whose perturbation gives this phenotype (1):
- CDR1 (ATP-binding cassette multidrug transporter): reduction of function, heterozygous diploid, classical genetics, D327N, D327A, D1026N, D1026A, and D327N/D1026N mutations lead to severely impaired ATPase activity a PMID:17144665

Parent terms: is a resistance to chemicals: decreased
